GO term: retinoid metabolic process
Species: Xenopus laevis
Database: Gene Ontology annotations
Description: The chemical reactions and pathways involving retinoids, any member of a class of isoprenoids that contain or are derived from four prenyl groups linked head-to-tail. Retinoids include retinol and retinal and structurally similar natural derivatives or synthetic compounds, but need not have vitamin A activity.
Identifier: GO:0001523
Synonyms: retinoid metabolism
Parent terms: is a diterpenoid metabolic process
Child terms with annotated genes: vitamin A metabolic process (2); retinol metabolic process (3); retinoic acid metabolic process (7)
Aspect: biological process
Evidence codes: IEA electronic annotation

Genes annotated directly (2):
- rpe65.S (retinal pigment epithelium-specific protein 65kDa S homeolog): acts upstream of or within, IEA
- rpe65.L (retinal pigment epithelium-specific protein 65kDa L homeolog): acts upstream of or within, IEA

Further genes annotated to more specific terms (10):
- aldh1a2.L (aldehyde dehydrogenase 1 family member A2 L homeolog)
- aldh1a3.L (aldehyde dehydrogenase 1 family member A3 L homeolog)
- aldh1a3.S (aldehyde dehydrogenase 1 family member A3 S homeolog)
- cyp26a1.L (cytochrome P450 family 26 subfamily A member 1 L homeolog)
- cyp26a1.S (cytochrome P450 family 26 subfamily A member 1 S homeolog)
- lrat.L (lecithin retinol acyltransferase L homeolog)
- rbp1.L (retinol binding protein 1 L homeolog)
- rbp1.S (retinol binding protein 1 S homeolog)
- rdh10.L (retinol dehydrogenase 10 L homeolog)
- rdh10.S (retinol dehydrogenase 10 S homeolog)
